# prenatal alcohol exposure

Organism: Homo sapiens
Source: DisGeNET, curated associations
Class: Finding

Associated genes (5):
- IGF2 (insulin like growth factor 2): score 0.30; PSYGENET; 1 papers
- NTRK2 (neurotrophic receptor tyrosine kinase 2): score 0.30; PSYGENET; 1 papers
- VEGFA (vascular endothelial growth factor A): score 0.30; PSYGENET; 1 papers
- HAND1 (heart and neural crest derivatives expressed 1): score 0.30; PSYGENET; 1 papers
- HAND2 (heart and neural crest derivatives expressed 2): score 0.30; PSYGENET; 1 papers

UMLS: C0678807
